GO term: metal ion binding
Species: Dictyostelium discoideum
Database: Gene Ontology annotations
Description: Binding to a metal ion.
Identifier: GO:0046872
Synonyms: metal binding
Parent terms: is a cation binding
Child terms with annotated genes: magnesium ion binding (60); calcium ion binding (113); alkali metal ion binding (2); transition metal ion binding (406)
Aspect: molecular function
Further genes annotated only to more specific terms: 536
Evidence codes: IBA biological aspect of ancestor; IEA electronic annotation; ISS sequence or structural similarity

Genes annotated directly (4):
- DDB_G0287811 (chaperonin 10): enables, IBA
- DDB_G0288265 (chaperonin 10): enables, IBA
- dgtB (dolichol-phosphate-mannose synthase): enables, ISS
- rpe (ribulose phosphate 3-epimerase): enables, IBA

Genes annotated directly: enables, IEA (178):
lipA, pan3, DDB_G0288107, DDB_G0272680, DDB_G0286883, DDB_G0290075, cpsf4, DDB_G0272965, gloA, DDB_G0281657, DDB_G0270206, DDB_G0273137, atox1, gxcW, scsB, DDB_G0295743, DDB_G0276935, mocs1, DDB_G0285351, DDB_G0284227, DDB_G0279231, DDB_G0268650, DDB_G0278567, DDB_G0281861, tdo,
u2af1, DDB_G0270176, DDB_G0281183, DDB_G0269614, adcA, DDB_G0292410, DDB_G0276281, DDB_G0279821, DDB_G0271376, DDB_G0284175, purC/E, DDB_G0272048, pccA, DDB_G0280471, DDB_G0279181, DDB_G0282115, V4-7, pitrm1, DDB_G0276985, DDB_G0284915, DDB_G0281219, sodF, DDB_G0268424, DDB_G0269968, DDB_G0270816,
mppA, adhfe1, DDB_G0270472, DDB_G0283819, DDB_G0282603, DDB_G0275113, DDB_G0287357, DDB_G0290997, DDB_G0288683, DDB_G0287909, DDB_G0284955, DDB_G0283919, DDB_G0285635, DDB_G0280513, pyr1-3, DDB_G0270566, DDB_G0280813, jcdI, DDB_G0268492, lap, DDB_G0282783, MTH, adcD, dph3, metap2,
pip5k3, DDB_G0280067, ccs, cyb5A, DDB_G0268680, DDB_G0281541, cyb5B, DDB_G0273235, dcp2, DDB_G0287563, DDB_G0273617, DDB_G0290415, DDB_G0290689, DDB_G0277217, DDB_G0269784, DDB_G0284575, map1d, mccA, scsC, DDB_G0291187, DDB_G0270568, rbbB, sodC, sodD, gxcV,
rnf10, DDB_G0269590, DDB_G0292642, DDB_G0268222, atp7a, exo1, DDB_G0274153, purD, DDB_G0273675, DDB_G0291694, DDB_G0288255, DDB_G0276133, gxcU, DDB_G0278979, DDB_G0272420, DDB_G0284243, DDB_G0268824, mtr, DDB_G0286289, DDB_G0270752, sodB, DDB_G0287551, DDB_G0269584, DDB_G0279183, cwc2,
DDB_G0271956, mppB, sodE, accA, gtpbp5, DDB_G0280747, xdh, DDB_G0285973, ugt52, DDB_G0271372, DDB_G0278183, slob1, jcdH, polB, dus3l, DDB_G0293460, metap1, DDB_G0289195, DDB_G0287851, DDB_G0273437, sod2, DDB_G0278499, guaB, DDB_G0277349, rnf113,
DDB_G0272841, DDB_G0288039, DDB_G0283773, DDB_G0275693, DDB_G0284387, DDB_G0289987, DDB_G0277543, DDB_G0277763, DDB_G0275089, DDB_G0282559, gxcX, DDB_G0285539, DDB_G0286231, DDB_G0284849, pex2, DDB_G0285333, DDB_G0268758, DDB_G0273503, DDB_G0268546, DDB_G0287897, DDB_G0292626, DDB_G0290947, sodA, DDB_G0290333, DDB_G0290649,
DDB_G0282391, DDB_G0290277, hemB
